Charcot-Marie-Tooth disease intermediate type
Mus musculus, Alliance of Genome Resources disease annotations

A Charcot-Marie-Tooth disease characterized by motor conduction velocities above and below 38 m/s.

Identifier: DOID:0050543
Synonyms: Charcot-Marie-Tooth, intermediate
Parent terms: is a Charcot-Marie-Tooth disease
Child terms with annotated genes: Charcot-Marie-Tooth disease dominant intermediate G (1); Charcot-Marie-Tooth disease dominant intermediate B (2); Charcot-Marie-Tooth disease recessive intermediate C (1); Charcot-Marie-Tooth disease dominant intermediate C (1); Charcot-Marie-Tooth disease dominant intermediate D (1); Charcot-Marie-Tooth disease recessive intermediate A (1); Charcot-Marie-Tooth disease dominant intermediate A (1); Charcot-Marie-Tooth disease recessive intermediate D (1); Charcot-Marie-Tooth disease recessive intermediate B (1); Charcot-Marie-Tooth disease dominant intermediate E (2); Charcot-Marie-Tooth disease dominant intermediate F (1)
Evidence codes: TAS traceable author statement

Associated genes (1):
- Cfap276 (cilia and flagella associated protein 276): implicated, TAS (Cfap276<em2.1Fuxi>) PMID:32592472

Further genes annotated to more specific terms (13):
- Gnb4 (guanine nucleotide binding protein (G protein), beta 4)
- Gbf1 (golgi-specific brefeldin A-resistance factor 1)
- Gdap1 (ganglioside-induced differentiation-associated-protein 1)
- Yars1 (tyrosyl-tRNA synthetase 1)
- Plekhg5 (pleckstrin homology and RhoGEF domain containing G5)
- Kars1 (lysyl-tRNA synthetase 1)
- Cox6a1 (cytochrome c oxidase subunit 6A1)
- Mx2 (MX dynamin-like GTPase 2)
- Nefl (neurofilament, light polypeptide)
- Fhdc1 (FH2 domain containing 1)
- Mpz (myelin protein zero)
- Inf2 (inverted formin, FH2 and WH2 domain containing)
- Dnm2 (dynamin 2)
